developmental and epileptic encephalopathy 26
Xenopus tropicalis, Alliance of Genome Resources disease annotations

A developmental and epileptic encephalopathy characterized by onset in the first years of life of seizures, developmental delay, intellectual disability, poor speech, and behavioral abnormalities that has material basis in heterozygous mutation in the KCNB1 gene on chromosome 20q13.

Identifier: DOID:0080461
Synonyms: DEE26; early infantile epileptic encephalopathy 26; EIEE26; epileptic encephalopathy-26; KCNB1-related disorder
Parent terms: is a early infantile epileptic encephalopathy; is a autosomal dominant disease; is a developmental and epileptic encephalopathy
Evidence codes: IEA electronic annotation

Associated genes (1):
- kcnb1 (potassium channel, voltage gated Shab related subfamily B, member 1): implicated via orthology, IEA based on KCNB1 (Hsa)
